# infliximab

Organism: Homo sapiens
Source: Harmonizome dataset GeneRIF Biological Term Annotations
Set type: biological term
Association: gene-biological term associations from literature-supported statements describing functions of genes
Measurement: association by literature curation

Genes (33):
- ADIPOQ (adiponectin, C1Q and collagen domain containing)
- APLN (apelin)
- BIRC5 (baculoviral IAP repeat containing 5)
- CAVIN3 (caveolae associated protein 3)
- CCL2 (C-C motif chemokine ligand 2)
- CCR2 (C-C motif chemokine receptor 2)
- CRP (C-reactive protein)
- DPP4 (dipeptidyl peptidase 4)
- FASLG (Fas ligand)
- FCGR3A (Fc gamma receptor IIIa)
- GDF5 (growth differentiation factor 5)
- IBD5 (inflammatory bowel disease 5)
- IGHE (immunoglobulin heavy constant epsilon)
- IL15 (interleukin 15)
- IL17A (interleukin 17A)
- IL1B (interleukin 1 beta)
- IL21 (interleukin 21)
- IL23R (interleukin 23 receptor)
- ITGB2 (integrin subunit beta 2)
- KDR (kinase insert domain receptor)
- LEP (leptin)
- LTA (lymphotoxin alpha)
- MMP2 (matrix metallopeptidase 2)
- MMP9 (matrix metallopeptidase 9)
- NAMPT (nicotinamide phosphoribosyltransferase)
- NOD2 (nucleotide binding oligomerization domain containing 2)
- NOS3 (nitric oxide synthase 3)
- RETN (resistin)
- S100A9 (S100 calcium binding protein A9)
- SYVN1 (synoviolin 1)
- TNF (tumor necrosis factor)
- TNFRSF1A (TNF receptor superfamily member 1A)
- TNFRSF1B (TNF receptor superfamily member 1B)
